ME1 (malic enzyme 1) (part 2 of 3)
Homo sapiens, TFLink, small- and large-scale evidence

Targets, continued:
OCC1, SERF2, ZDHHC7, DUSP26, AIF1, IGLV3-12, TM7SF3, POP1, EIPR1, TIRAP, SLC6A4, PRCD, PIP4P2, P3H2, PTK6, EFHC1, VIRMA, HVCN1, RFC4, HRH1, ENDOU, SHC1, ATP8B1, SUCO, DENND4C,
CIC, SOX4, GNAZ, URM1, STK17A, SCN8A, RELT, ACBD6, SYP, NDUFS8, SUN1, PLEKHJ1, NFYB, RIOK1, EXOC6, DIO1, COP1, EPN2, INTS4, PIN4, CACNB2, TMEM238, FSTL4, INTS14, IFI44L,
SPAG17, SH3GL1, SEPHS2, ALDH9A1, PRRG4, MPG, PPFIA1, SMG6, FOSB, ATF3, TRPM4, DCAF17, CNTN3, ARPC1B, TEN1, RAET1E, ZNF177, C8orf82, EPHA1, MCM8, MBNL2, PARN, MICU3, FEM1C, ZC2HC1C,
WSB1, DUSP2, SPECC1L, LRRC27, WDR36, PRSS54, ERO1B, PPM1J, POR, YIF1B, QSER1, PIP4K2A, UQCC3, ULBP1, SMIM20, EIF1B, OGFOD2, ZXDA, CCDC175, ECM2, MRPS14, ELK1, RNF20, TRIP12, ENO3,
HMG20B, ANP32E, GYG1, PPFIBP1, RBKS, CARINH, NTNG1, EIF3G, ANXA7, RAB28, EDEM2, OPLAH, PRELP, STC2, TUBB, USP6NL, CCDC198, PAAT, DEPTOR, STK38L, POLR1F, BOLA1, NID2, CANX, DBF4B,
FBXO42, PRR15L, P2RY14, RYBP, EIF4G2, DNAJC19, RPS6KC1, CFAP97D1, RHOH, KIFC3, SPATS2L, SENP5, SMIM28, RHNO1, ZFYVE27, ZNF821, ZFAND2B, EIF3H, CCDC34, CNDP2, KIAA0408, ELP6, IL2, PLPP1, PBLD,
ARHGEF11, TMEM9B, BUB1B, BDKRB2, EPS8, SPX, GABRP, SLC25A37, SHISA9, ZNF621, DDX41, KLRC4-KLRK1, ACTR5, CLTCL1, TBC1D10A, LASP1, VEGFB, PITPNM2, NCK1, RSRC2, DDI2, OAS1, SEZ6L2, PNKD, NCOR2,
RAPGEF2, FIBIN, SMYD2, PROSER2, RASSF4, PHB2, FKBP8, IGSF9B, TRPM2, MARVELD2, CIRBP, ABHD10, POLR1E, MARK2, NGEF, RTRAF, CD5L, GPAT4, CLDN3, LIX1L, ARL10, FOXP2, CREBZF, IMPDH1, GABRA6,
KBTBD7, SEMA6B, SORBS3, GRPR, FUCA1, ANKRD11, GMFB, NDST1, MTG1, PARP10, PKD2, KCNJ10, STAU2, EPS8L2, BLTP1, PPAT, TMEM14A, VMA21, ABHD14A, TMC6, HSD17B2, TSC2, TTYH1, SFT2D1, MAN1B1,
ZNHIT6, RAB18, GPR160, DDX46, ZNF696, RFFL, TBL1XR1, KCNJ3, PLCXD2, ANKRD10, CDH13, TXLNA, CAMKMT, MAPK8, ROR1, ADAMTSL5, PINX1, SNRNP35, GDF9, ANXA6, CD320, NODAL, RNF227, TSPAN6, ELMO3,
VWA2, CFAP20, ZDHHC21, LTF, ATP6V0D1, LRRC4B, MADD, ST8SIA2, DHX40, NES, TMEM242, SYNE1, DNPH1, SENP6, RABAC1, MAT2B, CYTH2, UNC5B, MIF, WDR33, NT5C2, SERPINB6, SON, FOXP1, IFT172,
GCDH, TAB2, MGST3, ANG, ZNF852, HIRIP3, CDKL5, GNAO1, NVL, SMARCA2, SHROOM3, VGF, ZDHHC20, KLK4, PRND, COL4A2, RAP2C, C1orf122, PAXIP1, CDIPT, ZFP36, AGPAT5, MAPK8IP1, MICALL1, APH1B,
CEP170, NDFIP1, PARP12, MAB21L3, DMPK, FBXO4, FAM110A, SCAF1, UGT2B4, EFTUD2, SPTLC3, CRHR1, CARD19, ADAR, NCALD, MAP2K5, STEAP4, TMBIM1, CP, IGF1, CYB5R4, USP3, NFXL1, RABGGTB, FAM174B,
SPIDR, BCO1, NPM1, CD44, AMPD2, MROH6, C19orf12, APBB2, ZNF7, ALDH3B2, TMTC1, P2RX6, FGFRL1, SCARA3, FXYD3, HTR3B, DCUN1D4, LRRC47, ASB16, TRMT9B, MGAT4B, CSNK2A2, TRIM39, DNM1L, FAM193B,
TRMT11, ALDH1A2, DMTN, FRAT1, CPT1C, EIF2AK1, ACVR1, RNF126, SUGP2, AMN1, LDB1, UBA7, HS3ST4, HR, ACBD4, CASTOR3P, MIA2, MTMR14, NAPRT, DZANK1, MBD3L1, POP7, AKR1B10, ROGDI, SCAF8,
PRKACB, POLDIP2, GFM2, ABHD14B, KCNAB2, FBXO10, PRSS27, EPB41L1, LRRC63, GH1, CD63, SNRK, FAXDC2, ASAP1, ZNF219, LPCAT1, CLDND1, RAB13, GK, TMEM38B, NPTX1, YAF2, NEU3, MORN5, PJVK,
COX6C, SLAIN1, CYP1A1, GCKR, INTS1, MYOM2, MMP10, CEP120, DSTYK, PHF19, DVL3, CLNS1A, HS2ST1, ADNP, CRELD2, PANO1, SCGB2B2, SLC22A11, RPL3, TMT1A, BDH1, RPRD1B, FAM167A, DNAJB6, SEMA3C,
TMEM229B, ARMC8, PHYHD1, RCC1, AGTPBP1, ADARB1, STK11, YWHAQ, PFKM, SRP9, IDE, ERI3, ARL6IP4, CEP55, GOT2, UROD, NBEAL1, GOLM1, CATSPERE, TRAJ30, RNF19B, ZNF239, HSF2, TMEM161B, MAN1A1,
AGR2, ADGRF2P, JDP2, CPOX, TEX14, TLK1, PRKRIP1, PRKAB2, FREY1, PPA1, SLC7A5, NAA50, CALCOCO2, LMTK1, METTL8, ZNF594, PKHD1L1, ERICH6, ZNF641, COL16A1, WDR90, RSPH1, FBXO5, ARL13B, ARHGAP40,
SLC22A10, NUDC, CCDC85B, ALG1L1P, IKBIP, FLRT3, NRN1L, TMEM94, TDRD9, KIAA0319, SNX5, ATP2C2, TASP1, FBLN7, ENO1, ZNF552, FASLG, OAS3, SNN, CEP95, OTUD3, RERE, VWA1, TSC22D4, AAR2,
SLX4, BCL2L15, KLHDC9, ALCAM, PLXNB3, SPMIP5, SH3BP1, ASCC1, RPL14, SUSD6, ITGAL, SLC12A6, TNS3, TRIM3, CSH2, PHYH, PPM1G, MINPP1, F12, HOMER3, RELCH, ITPR3, SESN1, KCNC2, ADGRL2,
PBX4, CCDC82, UHMK1, REST, UBE2Z, SPAG8, BEST1, KCNN4, QRSL1, FMN1, PRKCZ, NTRK1, GNMT, HEMK1, THOC7, ATP11A, HEY1, RRM1, ZFR, ITPRID2, SAP130, TMEM144, USP44, KLHL36, RBM25,
DSC2, TRGJP, VASP, TUBA4A, APP, TRRAP, UBE2S, PCM1, RBBP7, FAM162A, ARL6IP1, KRT40, SH3TC2, TEX2, SELENBP1, NRDC, DERL1, ZNF83, TBX6, PCSK9, MFN1, C6orf89, TIAM2, SHBG, TBC1D9B,
GATB, CABLES2, RHBDF1, CCDC71, RPH3AL, ARMC3, CBLN2, CLCN5, TWNK, APRT, MAPK15, TYK2, DGAT2, CDK5, PGM2L1, CMSS1, PPP1R3B, HAO2, SFT2D3, ALKBH2, STIMATE-MUSTN1, SEMA5B, HSH2D, PHLPP1, RNF135,
PPP1R26, NOCT, GLIPR1, LRFN5, CMC1, SLC25A40, CYCS, PTK7, NOL11, CDK18, SIGMAR1, MRPL3, CEP41, DNAJB1, RBL2, PGM1, SPR, MED31, C1S, CYRIB, MANF, RAC1, P4HA2, C8B, DRC12,
DEF6, CXCL1, NCAPD2, TLCD5, TLN2, CELF1, ATF7-NPFF, BRI3BP, HINFP, PGLS, PARP6, NUDT4, TRMT5, KIFAP3, RAPGEF1, ITGB3, KRR1, FOXB1, ST8SIA6, SIN3B, ANXA9, APTX, RASGRF1, TRGJ1, NADSYN1,
ZNF768, STN1, AHNAK2, FEM1B, UGT2B28, CDCP2, KTN1, SEPTIN10, ABCC2, MAP4K5, ORAI3, DNAJA3, MRPS2, DPH1, EEF1AKMT3, TSPAN14, RNF19A, DAPK1, MPLKIP, FBXW5, PDCL3, AMIGO3, IL20, MINDY1, PLK1,
DAPK2, CALD1, GPANK1, TMPRSS11A, SYNJ1, STX8, EIF4ENIF1, SNX25, WBP2, VPS54, S100A2, LOXL3, MARF1, CREB3L2, TTLL4, SP6, ZNF318, EVI5L, SUMF1, FIS1, RBM20, IQCK, CYB5R3, TADA2B, MRPS21,
KANK3, SLC1A7, EHMT1, GGT1, TELO2, ACSM3, LAMC3, RELN, TRPM8, GPN1, KCNJ16, GH2, NCAPG2, SEMA7A, CCP110, TMEM131L, PLEKHM1, SLC30A5, CXCL13, LANCL1, IL36RN, UEVLD, MAP7, TNXB, C13orf46,
CHST14, PLS1, PAFAH2, EML3, SELE, MOSPD3, AGBL3, ANO7, GLYR1, SF3B2, FBXL5, SLC1A1, DLST, IQCH, PLB1, ADCY9, MYO15B, NOTCH4, FKBP11, ALDH3A2, NDRG2, ANKRD12, ADCY3, ITPKA, LGI4,
TLDC2, IL1RN, TRIP11, ETS2, CABIN1, ADGRB1, SLC25A13, MCRIP2, C8orf48, ABAT, GDPD1, FOXJ3, PTGR3, NET1, TPRKB, EPOP, ELOVL2, MAT1A, CAMTA2, SEPTIN12, PDXDC1, HNRNPH3, PICALM, GSR, VBP1,
RGL1, TSLIG1, CDK5RAP1, HBS1L, IK, SP100, STAT6, CXCL16, ZSCAN20, GRIN2A, ZG16B, DNAH7, ATOSB, HYAL4, XAB2, ZNRF2, PPIF, LMO4, CHCHD3, SARM1, SH3D19, CLBA1, RPL17, MYH9, CCM2L,
ARMH1, FBXO34, ZNF250, PSKH1, MAD2L1BP, PRNP, CNIH1, KIAA1671, PPP3CC, KYAT1, EXOC6B, FAF2, STX7, EYA2, GRB2, SLC16A14, RPL10A, ANKRD26, WDR46, TRIM41, TTPAL, SLC25A33, MINDY4, MMACHC, SLC36A2,
DYRK1B, FGFBP3, ZFP82, MINDY3, OVCA2, DMAP1, USP32, DDX60, KDF1, PSMA1, SLC41A1, TCN2, CFAP276, PCP4, SPIRE1, ARHGAP29, CHAF1B, RIPK4, PREX1, NFE2L3, HES2, NDEL1, GCC1, AK1, STK35,
NUP214, KLRF2, GXYLT1, PDE6A, IFT43, AHSA2P, CREBL2, BAP1, SAT1, DNAJC25, CYP4A11, JPH2, PALB2, CLN6, ZNF304, MFAP3L, LCE1E, BLOC1S5, FRMD6, MAPK10, SLC2A8, TMEM223, EXT2, ZFTRAF1, AASDHPPT,
RPL7, STT3A, CNNM2, ZNF547, IL17C, SMDT1, MELTF, YEATS4, TRAPPC2, TRAV6, HMCN1, ANGPT1, BFSP1, CFAP298, ENO2, HFE, LMBR1, CALCOCO1, ATP13A4, TASOR2, BCKDHB, SKIC8, HEATR6, SIX1, OMG,
ELMO1, TP53I3, CHP1, IMPA2, HAUS1, MORC3, CCDC124, TYW1, SERPINC1, TMPRSS6, TMEM266, MB, GCNT2, AKAP13, ADARB2, DMXL2, CFAP70, LNPK, GRAMD1A, BRD3, COASY, RIPOR2, MAPK9, FHIP1B, GATM,
ZNF616, BKGD, SEC14L1, DDR1, PRKAR2B, DNM2, NLGN3, UBE2C, TP53BP2, PACS2, TXNL1, PINLYP, BEST3, DIP2B, C19orf25, PRPF4, PPP2R2C, SMAD2, RUSC1, ATP6V0B, VWA8, KRT2, S1PR1, ST3GAL4, SMCHD1,
VXN, RPS16, PYCR3, LBHD1, CHD6, YPEL3, BZW1, POMK, SMARCB1, CLN5, TSSK3, MTMR9, CLEC12B, ELANE, ZP3, AVIL, BTNL9, ABCA12, KLHL2, NGFR, DDX55, IVL, GAS6, PLOD3, WFDC10B,
SULF1, CPSF1, MOB4, AFAP1, MRPS25, RRP15, MXRA8, ELL3, HACE1, KIFBP, NPLOC4, ARMCX5, HSPA14, SCYL1, KIAA2013, CNOT12, HMGCS1, COPS9, PIMREG, TRIM47, ZSCAN5A, RBM7, N4BP1, ADTRP, ZNF385A,
TSR3, UGT3A1, MRPS6, TBC1D20, DNTTIP1, NAAA, CCDC180, ITIH4, AP1G2, SLC66A2, CTBP1, CATSPERG, POFUT3, DLL4, C19orf53, MTERF4, ALKBH5, SV2A, CFAP20DC, SLC27A1, MED6, ARMC7, PDE1B, RFX4, CTTNBP2NL,
CUX1, CWF19L2, ATP6AP2, TNFSF4, LTBP3, AMD1, WLS, COL6A1, NUDT21, SEC61A1, VPS9D1, VCP, PRL, WASHC5, MAFK, PCK2, U2AF2, ERP44, CEP126, TLE4, DIMT1, NPTN, RAB3GAP1, RAD51C, FLVCR2,
IL23R, PMAIP1, USP4, WDR45B, CRIPTO, UTRN, SNAP23, TEDC2, SYS1, ACO1, MACROH2A1, ZNG1C, NAV1, GBP5, NEK4, SCRIB, METAP1D, ADH1C, CITED4, NSA2, ITM2B, FBXO28, HOXA10, CEACAM1, GOLGA3,
IFRD1, GRWD1, SRP14, CORO1C, ZDHHC3, DSCAML1, C6orf118, GPATCH4, SPMIP4, KIF2A, AWAT2, ERICH1, RNASE12, CASD1, GDAP2, ROBO4, ENPP2, CERCAM, ALPK2, AKTIP, REV1, SMTN, ARL5A, TRBV30, PRPF8,
RRP12, RINL, MYOZ1, ACADVL, OXSM, LRRC36, ARRDC3, TNFRSF8, RDH14, PRPSAP1, PEX16, RASSF8, TMEM82, PHLDA2, CACNA1E, HMGCR, BRF1, KATNBL1, LRP1B, PABPC1, SERINC2, PGCKA1, USP45, GLRX5, DOLK,
GGCT, MRPL52, RASA2, TMEM210, FOS, RBPJL, PPP2R3B, LUC7L2, LTBP4, CDH7, RFX2, CRACD, TMPRSS4, IRF6, PDE8A, TMCO6, ZNF468, MINDY2, PABIR3, COG2, CCDC86, IQSEC2, BAHCC1, AMOTL2, ZHX3,
ZNF175, SMYD3, FAM151B, ACAP3, SEPHS1, SENP7, UBE2K, ARL2BP, BAK1, DBNDD1, NDUFAF6, SETD1A, PMPCB, TMEM70, SF3B4, LGALS8, SDSL, ITPR2, RUBCNL, UNKL, ABCC1, SNX30, WRNIP1, TMEM59, KIF25,
DPYD, CLN8, CYB561D2, EFR3B, PYGO1, FBXO9, RPL7L1, SPP1, RAB19, DYRK2, CDCA3, CTSF, XPNPEP1, NFATC2, RNF38, SRRM1, NUB1, SAAL1, RAB31, TRAF6, WDR6, SMCO4, HMOX2, CORO2B, ANAPC2,
PAM, COQ2, CGN, IL24, MOV10L1, KGD4, OTUD7A, XRN2, ISOC2, HOXB8, ZNF559, TTC33, CXCR6, MYT1L, PSMC3IP, TWF1, GCFC2, IST1, KDM4C, PHF20, HIF1A, GPR12, ZNF629, RAD51, NDUFB4,
DPP3, IMPG1, ZP1, COPG2, STARD13, ZNF432, EML5, SLC44A2, MTCH1, TNFRSF1A, CENPB, OR51F2, KLKB1, BTAF1, PPP1CA, ATF7IP, AP1G1, NDUFV3, CENPP, PCTP, PLEK2, PEPD, AKAP8L, GET4, CD46,
AGAP2, ZER1, C4orf33, CSGALNACT1, VIPR1, ASB4, RPP21, PRKCI, QARS1, TSSK6, MTMR11, AGFG1, IFI27, SLC16A9, LRRC61, RAD23A, ERCC4, TTF1, RPL15, RNF182, GARIN5A, PIEZO1, FBXO38, CBLB, LRRC14B,
MR1, PPP1R27, GARRE1, MAK16, BMP2K, CKAP2, R3HDM2, VPS18, SLC4A7, EAF2, AZI2, ZMAT3, BMPER, GPC2, ATM, OPN3, DCK, CHCHD2, DCAF12, RIMKLA, GGT6, FER, APLP1, PEX19, SPATS2,
SDHAF4, KISS1, MON2, ANKRD6, NAP1L1, CKLF, SLC43A1, INTS15, IRX4, PSMD1, FCSK, MRPS12, PLEKHG6, STRBP, NTSR2, FLOT2, GPR85, MAJIN, ZNF669, CALCB, DPH5, KRTCAP2, ATN1, STK38, PPP2R5B,
RXRB, PLEKHG4B, GPX3, IKBKE, PPRC1, MTA1, DYM, LONRF2, SCNN1A, BLVRA, UXT, TUBGCP6, GARNL3, FHIT, CWH43, OSBPL2, HPS1, FBXO25, APPL1, CA8, XPOT, MAN2A2, PGK1, TMBIM6, CYB561A3,
ENGASE, DAGLA, MRPL55, GNL2, ABCB9, EVPL, TMEM222, CEP15, VMAC, LRP6, PRR5-ARHGAP8, TMPRSS2, PLXNB1, COX7A2, LMCD1, HACD3, TSC1, STX6, ARIH2, MAP3K19, TIMM44, KCNT2, MIA, PRRC2B, SLC27A3,
RGS12, CFAP410, SUSD4, NDRG4, MAP9, PSTPIP2, ALG9, LCN12, TTC21A, PUM2, NBR1, FBRSL1, COXFA4L2, RBX1, LIPC, WDTC1, SEC61G, ATP2A1, ARHGAP44, PSMD6, GC, UBXN11, SLC6A19, SPAG5, PYROXD2,
MLANA, DIXDC1, SCO2, SH3RF2, FIP1L1, ITGB5, SYBU, MLEC, CCM2, SLC7A7, HSPBP1, CHRNB2, ATP13A3, RBIS, MUC20, PPDPFL, IPO11, TTC6, STBD1, NCOA3, ZFPL1, AAK1, COX17, FIGNL1, A1CF,
SIDT2, AGGF1, HSD11B2, PPA2, GTPBP2, SP110, GRAMD1B, HECA, SCAI, SEMA6C, PLAC1, MYEF2, ALOXE3, SLC29A1, PLPP5, PSMA3, RNF220, OSBPL10, CLCN1, ACAA1, TRIM27, LDHA, SFXN5, HNRNPA2B1, ADISSP,
SARAF, BIN1, RBM15B, WNT10A, PARP1, USP30, TRANK1, FUCA2, NFATC4, HSP90AB1, CCDC91, SH3TC1, BIRC6, TIMM13, HLA-DPA1, MOSMO, SGCB, SEC22C, MYRF, TEKT3, CBL, CPT1A, SLC9A8, PIK3R2, CTNNBL1,
FHIP2A, ALDH1A3, NUMB, ELOVL6, MYOM3, FAM204A, DIDO1, QSOX1, PEAR1, CBX7, NR2F1, CENPT, KRTDAP, ZNF34, NFYC, XDH, KNG1, SLC2A9, MLIP, NCAPD3, DHX9, ASL, JAKMIP2, BBS2, PRXL2C,
JPH1, RBBP4, R3HDM4, PAG1, ZNF44, CLCN6, ALAD, DHRS11, PRSS3, TRAPPC3, LSM5, PNPLA1, MTHFD1L, ACAN, QRICH1, SNTB1, SCUBE2, SPECC1, LLGL1, SLC36A1, KRABD2, MCM10, GPN3, ST6GALNAC4, TIGD3,
CDPF1, DPAGT1, CDHR2, BMPR1B, KDSR, PRRG1, FKBP5, SLC2A13, PLCB1, SETD5, SET, AP3S2, CPQ, GCA, ATP5F1A, SLC31A2, RTP2, STK32C, RIMS4, GSTK1, ZNF814, CSRP2, CADM2, IFT70A, SNRNP200,
BRINP3, ZNF205, KLHDC4, MED27, ARIH2OS, KLHL41, ST8SIA3, TRIQK, PLEKHA8, CCND3, VTI1B, RNF2, ATP6V0A1, YARS2, VPS39, IMMP2L, LIMA1, AMPD3, PKP2, SNW1, RPS20, KIDINS220, NFE2L1, MST1, ALPL,
PDE4D, BCKDK, SEC24C, TC2N, ARID5B, CBLN3, NOD1, S1PR2, ZFP28, TRAM1, DPP9, CSRP1, VCF2, CCT8, KRT4, PSMF1, LRRC30, DLD, FKBP9, RANBP6, NDUFAF5, CCDC183, LRRC37B, ITSN2, SGMS2,
BCL2L2, TMED1, ANKRD17, AHR, GBP1, RNF186, FBXO24, NOL4L, TRAPPC4, TAF6, SLC25A1, RAB29, POC1B, NREP, UBE3B, MRPS28, LCAT, TEX36, PIK3R3, IQCN, PMF1, ECHS1, FARP1, HRAS, GTF2F1,
TTLL6, GAL3ST2, AFDN, TSC22D3, DHRS7C, MITF, THNSL2, LRRC31, DSE, VPS26C, DBNL, PLD2, ACSS2, PGGHG, CLDN4, AP1S1, PDE2A, ZNF680, PITX2, PEX11A, CDK14, CFAP90, ARID1A, PRLR, NEDD9,
DGLUCY, MCM4, PTPRA, DUSP6, GPR137, CFAP119, PHC2, ARPC4, INPP5E, TRGV11, SRSF10, IDH3B, DNAJC9, DOCK5, SERTAD4, OVOL1, HDDC3, DHRS3, ZNF415, TESMIN, MED11, CA14, TRMO, SEL1L3, SCAMP2,
UBA6, TTLL13, LPCAT4, ZFHX2, UBE2Q1, KCNN1, IDH1, TPRN, STAP2, MYO1B, ADCY1, MAPK6, HSPG2, PLCH1, ALG6, GCHFR, ZNF76, CCDC107, PDE7A, TBPL1, CCNB1, NMT2, ERGIC1, ZNF836, TSPAN9,
CDK4, CCDC39, RHBDL2, IFT56, ADSL, SOX7, WNT5A, HTT, HMBS, TECR, SPATA1, GINS4, SQSTM1, SNRPN, CHIC2, KBTBD8, CFAP46, ANXA2, GALNT16, FBLN2, SIRAL2, CSNK1E, ANKRD22, RNF214, HSD3B1,
HACD1, CDC6, TXNRD1, PRR5, IL9, SHOX2, CEP128, EPB41L4A, RIOX2, RMND1, RTN4R, ARF4, CYP4B1, WNT5B, FDPS, MIDN, ALDH1B1, CTDSPL2, KPNA6, PCYT2, PPT1, MAPK3, C1orf198, MLLT6, MXI1,
IL36G, WDR64, EZH1, ACTR8, BNIP3L, TSPAN2, NTSR1, KCNAB1, C2CD4D, DAP3, FRMD3, MAK, CIAO3, ZNF527, CLIP1, MORN3, LIPA, PLEC, DALRD3, RYR2, FBXL8, MTFP1, PEX10, NARS2, EXOC1,
TMEM201, ATXN7, ADCY6, WHRN, OXR1, PIGQ, MTX3, KLHL35, PDE4C, ITGB1, BLNK, CREB3L1, ERMARD, IP6K1, GMDS, MEF2B, ATL1, MREG, NDFIP2, FGFR1OP2, RAD51B, LIMD1, TANGO6, FBXO32, FAM13C,
ZNF764, KIAA1191, CACUL1, ARL14EP, AP1B1, GCNT1, HDGF, ATP1B1, IMPA1, PLEKHA6, UQCR11, RCE1, NDUFV2, TOP1MT, NUP43, TBC1D5, CHD8, C11orf52, UNC13D, ATP6V0E2, ELF5, URI1, UBE2V1, TNPO2, TCEAL1,
ACAA2, PEX11B, ZKSCAN1, TNFAIP3, MYBPC2, NFATC2IP, DNAJC1, FAM47E, SLC25A42, SRFBP1, NPNT, ACER3, S100A11, ZNF444, HS3ST3A1, ARHGEF9, ADK, PHLDA3, HOXA13, NAA30, SLC13A1, CNOT4, KIFC2, ROBO2, LEKR1,
NUS1, MUC13, PRPF19, ITGAV, TERF1, HOATZ, GSTO1, KIF21A, METRNL, NUF2, TSPO, CSNK2A1, IPO9, TRAIP, SLA, HNRNPU, GTF3C5, PRPH, CXCL8, TULP3, USP42, CCAR2, CAPN8, MT-ND4L, CDK5RAP2,
RPRD2, ZNF646, TRMU, FSHB, NUDT14, NLN, BIRC7, ENDOG, PHF2, VPS13D, PSMB10, DDX5, RAB30, GPT, REXO1, DHX30, TXLNB, TGM7, SPRY4, PDS5B, CRELD1, ALPK1, LOC400499, ST6GALNAC1, HPF1,
LAD1, LRRFIP2, CUBN, FRMD5, MAX, SH3BP4, CCR5, ATXN7L3, GNA12, PPP1R1B, RNF141, SND1, NHLH1, PA2G4, ARHGAP8, TTC1, HGH1, IFIT5, OSTM1, RASAL2, C20orf96, TRIB3, ZNF678, PARD3, CDAN1,
BDH2, ST3GAL5, DCTD, ZNF513, SERINC4, GEMIN5, ATP6V1F, HESX1, NEK9, LRRC8E, XKR9, RC3H1, CRLF1, INTS10, WIPF2, RABEP2, COPZ1, SRI, CTDSP2, PCMT1, VWDE, MYO6, RITA1, LRRC17, LIN9,
DHPS, LGI1, ATP5MF, MAEA, TMEM35B, BATF3, RPL30, BCCIP, NPAS1, VPS51, AGR3, ANKS6, TFF1, SETD6, PLEKHA1, TCOF1, AGPAT1, STPG1, GRM1, RNF43, KATNA1, FMO1, GPATCH8, SLC3A2, MIER2,
BRD4, SLC2A11, BRD7, ACRV1, POMT2, PIGC, HACL1, PTMA, CCDC24, SUPT16H, BPTF, PDSS2, FEN1, HCRT, COL9A2, METTL5, VARS2, SYCE2, SLC4A10, ALG1, TSACC, BEND7, PRDX3, LINC03042, TEX9,
ANKRD29, ARSA, PLA2G4C, RAD51D, PACS1, SEM1, CFAP65, MTFR1, EFNB1, CPLANE2, C10orf90, ITGA5, GPHA2, CCDC126, DHX35, GSDMC, EIF2S1, SLC39A4, GLE1, PRMT7, IGHV3-21, STX18, TMED3, MESP1, ABCG4,
CTXN3, MPRIP, POLD2, ONECUT2, DCAF6, SH2B3, NIBAN1, SLC35E4, USB1, NOAZFP, PDXK, GPR18, DOHH, PTK2B, FAM131A, PPCS, FAM110B, UTP11, CPSF4, NUDT18, RAD18, SLC19A1, PBDC1, BCLAF1, EXOC3,
KLHL8, SNX24, USP36, TMEM63B, CPNE9, PCGF5, TSG101, GPX1, TMEM105, RAB3IP, MAST1, NRBP2, SEMA3E, ZCRB1, ARHGEF16, PTPN21, RNPC3, DLG4, IRAG2, COA8, OAT, PTPN6, NFE2, MT-ND6, RAB21,
ANO1, LRRCC1, PPARGC1A, SUMF2, PRCP, DUSP7, TRIM68, AP4M1, PPIP5K2, AAAS, NCEH1, ZNF862, TFAP2A, CXCL12, KLHL21, ARMC9, PFN3, DENND2A, RPL32, POLDIP3, PIP4K2C, SUV39H1, ZFYVE1, MLLT10, LMTK2,
HNRNPL, CNKSR1, TPM3, RNF215, PODXL, CYB561D1, CERK, ACKR5, DGAT1, CCDC14, BTBD1, PSD4, TCF7, GALK2, WIPF1, GFOD1, SLC9A4, DIS3L, PYROXD1, RAB5IF, DCBLD2, CNOT1, FBXO27, SKI, ZNRF1,
SLITRK6, SLC71A1, RNF40, CTSZ, FBL, TRAPPC13, DDX60L, UBE2I, ULK4, RMND5A, SPINK5, PIP5KL1, TMEM33, SIPA1L1, GABBR1, NCAM2, BPNT1, GDF5, ZNF488, CCDC134, CNOT2, SEMA6A, SINHCAF, TAC4, MED7,
PAX9, MKLN1, NR2F2, SNX27, MPZL3, MX2, PCSK6, HDAC2, LRP3, CCNT2, EPPK1, EXOC2, PTRH1, MECOM, AHCYL1, CIMIP6, RILPL2, C1QL1, ADD3, ASNS, EMP2, CABLES1, CTTNBP2, EML6, PSMB5,
TDRD12, CRACDL, ZMYND15, ICA1, RUFY1, LPIN3, ZNF451, FDXR, TJAP1, AGT, RESF1, F5, PNPT1, CAMSAP1, TBL2, VWC2L, PRPF39, RASD1, GRPEL1, CYB5R2, LRRC46, NCKAP5, LDHD, DCUN1D5, NAF1,
CLSTN3, ARL2, TBC1D15, VCPKMT, SMIM12, RUNX1, ACOT7, C21orf58, PIP5K1A, PLA2G2A, PLEKHH1, EIF4A1, RNASE9, WASHC4, AKR1B15, HOXB5, FAM13A, PRKAG2, AK5, LRRC9, MAP4, TSFM, CACYBP, MORC2, CDYL,
CCT3, OSMR, GABRB2, NDUFB9, C1RL, GABARAP, ZBTB37, SACK1E, MCF2L2, VPS37B, HNRNPM, RBM47, DENR, FLT3LG, TM2D2, TRIP10, TRIM29, JAZF1, LMNA, RIOK3, C1QTNF1, MTRNR2L5, NFKBIA, AKR1D1, AFF3,
PTPRH, TASOR, ZBTB20, NHEJ1, ANO4, PDP2, PXK, WHAMM, WDR11, PCNX2, SLC14A2, GLMN, MRPL22, GTF2H4, NADK, TFRC, APOL2, OTUB1, RHPN2, HOXC5, RNF41, SLC2A4, PPFIA3, SLC60A1, MAGED2,
HMGCS2, NSMF, MLPH, RPS15A, DENND3, RAPH1, ADA2, WDR31, GXYLT2, TDRD7, LRRC59, RPS6KA2, TARS1, C1orf116, NXPE1, GPBP1, HADHA, SNX15, LRRK1, RAN, MFF, COX7A2L, ZFPM2, MICU1, ZBTB35,
DMRT2, ARID4B, ATP5F1EP2, DRAM1, MYO1C, STON2, MPZL2, AGAP1, ELF3, SRPRA, NT5DC2, FCHO2, PSPC1, MTARC1, BCL3, CDH24, NAT14, SGK1, MBD6, POLM, ST6GAL1, TBCE, LPIN1, PSMD9, DYRK1A,
PPP6R1, UBXN4, CDIN1, PTPRF, MYO1A, HACL2, ALDH3B1, AURKB, NLRC5, ZNF471, HGS, EFCAB14, TSEN2, SHLD1, COL18A1, SLMAP, DPYS, CAPN1, RPL28, MCM7, DNAH11, QSOX2, DENND11, TLR1, MB21D2,
MYOZ3, CHRNA9, IER5, SETD4, COPRS, DNAJC18, RAB7A, DBP, PACSIN2, CREB1, SGF29, ZNF695, OXCT1, ALKBH8, HAS2, GFI1B, TRIL, BCAS3, DUS3L, TDRD1, KNSTRN, ALOX12B, LLGL2, FMO4, CLIP2,
SPNS3, ORMDL3, CERT1, VPS13B, CALCRL, ADORA2A, SFTPA2, ACTR3C, SHPRH, FAM3C, BSX, PRSS36, RBM41, AKAP1, FCHO1, PCCA, BID, STK4, KCNMB2, MRPL42, TXNIP, SLC35B2, MEX3D, CMTM3, KCTD14,
BABAM1, LRCH3, LEPROT, SCD5, ZGRF1, EDDM13, CIB3, PFDN4, PPP6R3, RAD54L, SLC50A1, ZNF433, HUS1, RNF14, FAH, TAF4B, PARPBP, SOD2, SLC26A2, HECTD1, PRMT5, OARD1, TCP11L2, LRWD1, RHOC,
ZNF35, MSL2, CHI3L1, MED15, KIAA1586, KIF3A, EIF4G1, LRP5L, PKP3, RAVER2, SYS1-DBNDD2, ZNF358, CALM2, FBXL4, C9orf152, GNPTAB, TRAF3, RNF145, PTP4A1, HOXA6, ISLR, NPTX2, TOR2A, ZGPAT, SPRTN,
ZBTB39, IRF1, PUM1, TMEM126A, CBFA2T3, COBLL1, ZNF296, TRAJ44, PCBD2, PCDH10, ZNF121, TK2, C8orf44, NDUFB6, EFNA3, SLC26A1, PPP1R15B, BLCAP, SERPINB1, SPTSSA, FN3KRP, ENTREP1, SPRYD3, AKT1, ZWINT,
ZKSCAN4, ZNF682, PDCD10, SEPTIN5, ERCC5, SAMD11, EBPL, MGA, IGSF9, CHN1, LTBR, ASGR1, PMEPA1, LPAR2, UBALD1, PRMT2, CDK2AP1, SDR9C7, PLA2G6, ZNF394, UQCRQ, NR4A2, NRG4, VWA5B2, CADM1,
REEP4, UBE2E1, RTL5, SYCE3, KLF9, OLFM1, ASS1, POLR2B, TINAGL1, TMEM51, PLEKHA3, COX7C, SLC26A11, SELENOO, NR1D1, CCDC51, COIL, PPP3CA, ATP1A4, MEP1A, SHC3, SLC45A3, TBL1X, ZC3H18, ROM1,
RPP40, EGLN1, VEPH1, CCDC80, EHBP1L1, PCGF2, APBA2, HHIPL2, MZF1, CDKL1, MAST2, GPR171, CFLAR, ZBTB41, PLA2G4B, ARB2A, RPL13A, WDR20, PHYHIP, AMBRA1, PSEN2, RNF207, SENP3, CINP, RBPJ,
PAK2, SLC25A36, TBC1D1, ISLR2, TANC2, NKAPD1, CASTOR1, MAGOHB, ACSF2, ZC3HAV1L, NAT1, ATP13A2, BICD2, TBCB, KIAA0040, RSPO2, MCRS1, GCLC, ZC3H14, DENND1A, ZKSCAN8, BTD, TSPAN15, CLK2, ABHD12,
KLHL25, EHD3, ELN, PBX1, SLC11A2, SCRN2, FKSG59, ZNF765, ARAF, RPS6, SLC39A10, GLMP, CDH26, FAS, NMBR, SLC39A6, CCDC6, PRAME, SGPL1, CCDC171, PNMA2, WWP2, GALNT10, TBC1D22A, THRSP,
KDM5A, ELL, MBLAC2, SH2D6, TOP3A, ABCC8, DNAJC5B, VILL, ZMAT2, PKNOX1, COX18, POLR2K, MTUS1, ZNF684, SNX14, TBCA, NECAB3, STRIP2, PANK4, ELAPOR2, TMEM177, CASP4, PLK2, LACC1, DTX3,
NME9, SH2B2, RIMS3, EIF3E, METTL14, BNIP2, LDLR, MOB3B, GRAMD2B, ZNF692, DNAJC17, USP25, ZNF18, UBE2L6, CENPL, SPATA24, TENT2, BHMT2, COL19A1, TRAJ59, ZFAND1, DNAJB11, GLI1, HOMER2, SRPK3,
LATS1, MT2A, PLAT, SPATA7, SERPINB5, NHSL1, PODXL2, BRINP2, TRIM32, SRPK2, DEAF1, MYDGF, ATP12A, EEF2, C21orf91, FARP2, UBAC2, MAPK1IP1L, CIDEB, GPC6, IFT74, SMURF1, LMF1, TPT1, SLC2A6,
TMED8, GPR148, ANGPTL6, TAPBP, PTBP2, KIFC1, SPATA4, DNAH9, EFNA4, UFC1, ABCA3, PDGFRB, TAOK2, ETV5, RRS1, LUC7L, LRFN4, BCL10, GAREM1, TRAJ31, ARTN, SLC12A8, NR2C1, PRKD2, PPP1R12B
